# ITM2C

Organism: Homo sapiens
Source: miEAA, NPInter mature

microRNAs (13):
- hsa-miR-512-3p
- hsa-miR-4292
- hsa-miR-218-1-3p
- hsa-miR-922
- hsa-miR-1224-3p
- hsa-miR-601
- hsa-miR-1260a
- hsa-miR-324-3p
- hsa-miR-135a-3p
- hsa-miR-1915-3p
- hsa-miR-1237-3p
- hsa-miR-877-3p
- hsa-miR-148a-3p
